# mir624

Organism: Homo sapiens
Source: Harmonizome dataset GeneRIF Biological Term Annotations
Set type: biological term
Association: gene-biological term associations from literature-supported statements describing functions of genes
Measurement: association by literature curation

microRNA 624. microRNAs (miRNAs) are short (20-24 nt) non-coding RNAs that are involved in post-transcriptional regulation of gene expression in multicellular organisms by affecting both the stability and translation of mRNAs. miRNAs are transcribed by RNA polymerase II as part of capped and polyadenylated primary transcripts (pri-miRNAs) that can be either protein-coding or non-coding. The primary transcript is cleaved by the Drosha ribonuclease III enzyme to produce an approximately 70-nt stem-loop precursor miRNA (pre-miRNA), which is further cleaved by the cytoplasmic Dicer ribonuclease to generate the mature miRNA and antisense miRNA star (miRNA*) products. The mature miRNA is incorporated into a RNA-induced silencing complex (RISC), which recognizes target mRNAs through imperfect base pairing with the miRNA and most commonly results in translational inhibition or destabilization of the target mRNA. The RefSeq represents the predicted microRNA stem-loop. [provided by RefSeq, Sep 2009] (NCBI Entrez Gene Database, 693209)

Genes (2):
MIR340, MIR624
